Organism: Danio rerio
Source: FishEnrichr library GO Molecular Function 2018
Set type: genes annotated to a Gene Ontology molecular function

Genes (34):
wnt6a znrf3 dvl1b ptch2 wnt8a LOC568110 rspo3 wnt5b wnt10b wnt7aa dvl3a wnt1 bbs1 wnt10a rspo1 wnt9b dvl2 wnt4 wnt11 wnt8b rspo2 wnt3 wnt2ba wnt7ba wnt3a
wnt6b wnt7bb wnt9a wnt2 wnt16 wnt2bb wnt5a wnt4b dvl3

Set: frizzled binding (GO:0005109)
